Organism: Mus musculus
Source: Alliance of Genome Resources curated wild-type expression (part 2 of 2)
Aspect: anatomical structure

Genes expressed here, continued:
- Myl4: (TS19, RNA in situ) PMID:8404542
- Myod1: (TS17, RNA in situ) PMID:14732408; (TS19, immunohistochemistry) PMID:25217815; 8 more
- Myog: (TS19, RNA in situ) PMID:14732408; (TS19, RNA in situ) PMID:8404542; 7 more
- Ndn: (TS16, RNA in situ) PMID:14643685
- Nedd4: (TS19, northern) PMID:10842081
- Nedd9 (neural precursor cell expressed, developmentally down-regulated gene 9): (TS17, western) PMID:18282814
- Neo1: (TS19, western) PMID:22275192
- Neurl1a: (TS17, RNA in situ) PMID:11997106
- Nfatc1: (TS17, RNA in situ) PMID:31591237
- Ngf: (TS17, RNA in situ) PMID:8764654
- Nkx3-2: (TS19, RNA in situ) PMID:31169497
- Nog: (TS19, knock-in reporter) PMID:9603738; (TS19, northern) PMID:10684250
- Nr4a2: (TS19, RNA in situ) PMID:8961274
- Nsun2: (TS17, RNA in situ) PMID:23816522
- Nsun3: (TS17, RNA in situ) PMID:23816522
- Nsun4: (TS17, RNA in situ) PMID:23816522
- Nsun5 (NOL1/NOP2/Sun domain family, member 5): (TS17, RNA in situ) PMID:23816522
- Nsun6: (TS17, RNA in situ) PMID:23816522
- Nsun7: (TS17, RNA in situ) PMID:23816522
- Ntan1: (TS19, RNA in situ) PMID:10805755; (TS18, RNA in situ) PMID:10805755
- Ntf3: (TS17, RNA in situ) PMID:8764654; (TS19, knock-in reporter) PMID:8982156; 1 more
- Ntrk1: (TS19, immunohistochemistry) PMID:8764654
- Nxn (nucleoredoxin): (TS19, RNA in situ) PMID:9119370; (TS17, RNA in situ) PMID:9119370
- Ociad1: (TS17, RNA in situ) PMID:12889067
- Ofd1: (TS17, RT-PCR) PMID:20920500; (TS17, RNA in situ) PMID:20920500
- Olfm1 (olfactomedin 1): (TS16, RNA in situ) PMID:12385760
- Osr1: (TS19, RNA in situ) PMID:16554187; (TS19, RNA in situ) PMID:10473132; 3 more
- Osr2: (TS18, RNA in situ) PMID:11520675; (TS17, RNA in situ) PMID:11520675; 2 more
- P3h1: (TS19, RNA in situ) PMID:18798549; (TS19, RNA in situ) PMID:19652424; 1 more
- P3h2: (TS19, RNA in situ) PMID:19652424
- P3h3: (TS19, RNA in situ) PMID:18798549; (TS19, RNA in situ) PMID:19652424; 1 more
- Panx1: (TS17, RNA in situ) PMID:26453396
- Pappa: (TS19, RNA in situ) PMID:14973274
- Patz1: (TS17, RNA in situ) PMID:10669750
- Pax1: (TS19, RNA in situ) PMID:8155581; (TS19, RNA in situ) PMID:7649395; 1 more
- Pax3: (TS16, RNA in situ) PMID:10331980; (TS17, RNA in situ) PMID:17473173; 6 more
- Pax9: (TS19, RNA in situ) PMID:18691704; (TS19, RNA in situ) PMID:19422820; 1 more
- Pdcd6ip: (TS17, RNA in situ) PMID:37573008; (TS19, RNA in situ) PMID:37573008
- Pde4d: (TS19, RNA in situ) PMID:24220334
- Pdgfra (platelet derived growth factor receptor, alpha polypeptide): (TS17, immunohistochemistry) PMID:9199674
- Pdlim3: (TS19, RNA in situ) PMID:26238476
- Pdlim7: (TS17, knock-in reporter) PMID:24278323; (TS19, knock-in reporter) PMID:24278323
- Pimreg: (TS17, RNA in situ) PMID:19383357; (TS19, RNA in situ) PMID:19383357
- Pitx1: (TS17, RT-PCR) PMID:29549111; (TS19, RNA in situ) PMID:17904116; 12 more
- Pkdcc: (TS19, RNA in situ) PMID:26238476
- Plag1: (TS17, RNA in situ) PMID:16193498
- Plagl1: (TS17, RNA in situ) PMID:11578877
- Plagl2: (TS17, RNA in situ) PMID:16193498
- Prdm16: (TS17, RNA in situ) PMID:19853285
- Prrx1: (TS19, RT-PCR) PMID:26685160; (TS17, immunohistochemistry) PMID:11747080; 2 more
- Prrx2: (TS17, RNA in situ) PMID:7577675
- Psip1: (TS19, RNA in situ) PMID:28384324
- Psmc2 (proteasome (prosome, macropain) 26S subunit, ATPase 2): (TS18, RNA in situ) PMID:9107682
- Ptch1: (TS17, knock-in reporter) PMID:29487109; (TS19, RNA in situ) PMID:22275192; 9 more
- Ptch2: (TS19, RNA in situ) PMID:9671585
- Pth1r: (TS19, RNA in situ) PMID:7524627
- Ptk7: (TS19, RNA in situ) PMID:15019986
- Ptn: (TS17, RNA in situ) PMID:19833155
- Rab11fip4: (TS17, RNA in situ) PMID:17089410
- Rab28: (TS19, RNA in situ) PMID:31169497
- Rai1: (TS17, knock-in reporter) PMID:15746153
- Ralgps2: (TS17, RNA in situ) PMID:26238476; (TS19, RNA in situ) PMID:26238476
- Rara: (TS18, RNase protection) PMID:1334737
- Rarb: (TS18, RNase protection) PMID:1334737; (TS17, RNA in situ) PMID:12486767
- Rarg: (TS18, RNase protection) PMID:1334737; (TS17, RNA in situ) PMID:20043900; 4 more
- Rasgef1b: (TS19, RNA in situ) PMID:26238476
- Rbm24: (TS19, immunohistochemistry) PMID:25217815
- Rbp1: (TS18, RNase protection) PMID:1334737
- Rhou: (TS19, RT-PCR) PMID:26685160
- Rian (RNA imprinted and accumulated in nucleus): (TS19, RNA in situ) PMID:21855964; (TS19, RNA in situ) PMID:21305344; 2 more
- Rnu11: (TS17, RNA in situ) PMID:25492806
- Rnu12: (TS17, RNA in situ) PMID:25492806
- Rnu4atac: (TS17, RNA in situ) PMID:25492806
- Rnu6atac: (TS17, RNA in situ) PMID:25492806
- Ror2: (TS19, RT-PCR) PMID:26685160
- Rpa1: (TS19, immunohistochemistry) PMID:40834068
- Rspo2: (TS17, knock-in reporter) PMID:18067586
- Rspo3: (TS19, knock-in reporter) PMID:16963017; (TS17, RNA in situ) PMID:16963017; 2 more
- Rsrc1: (TS19, RT-PCR) PMID:39389973
- Ryk (receptor-like tyrosine kinase): (TS19, RT-PCR) PMID:26685160
- Sall1 (spalt like transcription factor 1): (TS17, RNA in situ) PMID:11404093; (TS19, RT-PCR) PMID:26685160
- Sall4: (TS17, RNA in situ) PMID:30401915; (TS19, RNA in situ) PMID:30401915
- Sap30: (TS17, RNA in situ) PMID:37551791; (TS19, RNA in situ) PMID:37551791
- Selenop: (TS17, RNA in situ) PMID:18956332; (TS19, RNA in situ) PMID:18956332
- Sema3a: (TS17, RNA in situ) PMID:28555754; (TS19, RNA in situ) PMID:28555754; 1 more
- Sfrp2: (TS19, RNA in situ) PMID:9853965
- Shh: (TS19, western) PMID:14597572; (TS19, RNA in situ) PMID:9671585; 33 more
- Shox2: (TS18, RNA in situ) PMID:9466998; (TS17, RNA in situ) PMID:23749471; 6 more
- Six1: (TS17, RNA in situ) PMID:7720577
- Six2: (TS19, RNA in situ) PMID:7720577
- Skil: (TS19, RNA in situ) PMID:8834472
- Smarcb1: (TS19, RNA in situ) PMID:11095756
- Smoc1: (TS17, RT-PCR) PMID:21750680; (TS19, RNA in situ) PMID:21194678; 2 more
- Snai2: (TS19, northern) PMID:16169709
- Sod1: (TS19, RNA in situ) PMID:17786570; (TS17, RNA in situ) PMID:17786570
- Sod2: (TS17, RNA in situ) PMID:21710439; (TS19, RNA in situ) PMID:21710439
- Sod3: (TS19, RNA in situ) PMID:21156216; (TS17, RNA in situ) PMID:21156216
- Sost (sclerostin): (TS19, knock-in reporter) PMID:23994639
- Sox11: (TS19, RNA in situ) PMID:9632656; (TS19, RNA in situ) PMID:19272164; 1 more
- Sox8: (TS17, knock-in reporter) PMID:19638316
- Sox9: (TS19, RNA in situ) PMID:9882503; (TS18, RNA in situ) PMID:22708793; 2 more
- Sp8: (TS17, RNA in situ) PMID:17904116
- Spry1: (TS19, RNA in situ) PMID:10498682
- Spry2: (TS17, RNA in situ) PMID:10498682
- Spry4: (TS18, knock-in reporter) PMID:29964027; (TS17, RNA in situ) PMID:10498682
- Stra6: (TS18, RNA in situ) PMID:8792610; (TS17, RNA in situ) PMID:8792610
- Sulf1: (TS19, RNA in situ) PMID:26238476
- Sulf2: (TS19, knock-in reporter) PMID:17593974; (TS17, knock-in reporter) PMID:17593974
- Suz12 (SUZ12 polycomb repressive complex 2 subunit): (TS19, RNA in situ) PMID:24711647
- Tardbp: (TS17, knock-in reporter) PMID:20040602
- Tbx15: (TS17, RNA in situ) PMID:9693034; (TS17, RNA in situ) PMID:15652702; 3 more
- Tbx18: (TS17, RNA in situ) PMID:11118889
- Tbx2: (TS17, RNA in situ) PMID:12736212
- Tbx3: (TS18, RNA in situ) PMID:12376101; (TS17, RNA in situ) PMID:12736212
- Tbx4: (TS19, RNA in situ) PMID:26238476; (TS19, RNA in situ) PMID:17904116; 23 more
- Tcf7l2: (TS19, RNA in situ) PMID:9784592
- Tead2: (TS16, RNA in situ) PMID:7629195; (TS19, RNA in situ) PMID:9502435
- Tead3: (TS19, RNA in situ) PMID:9502435
- Tenm3: (TS17, RNA in situ) PMID:12915301
- Tesc: (TS19, RNA in situ) PMID:19345287
- Tfap2a: (TS19, RNA in situ) PMID:8808408; (TS17, RNA in situ) PMID:17984226
- Tfap2b: (TS17, RNA in situ) PMID:21829553; (TS19, RNA in situ) PMID:21829553
- Tgfb1: (TS19, RT-PCR) PMID:1374351
- Tle5: (TS19, RNA in situ) PMID:24146773
- Tmeff1: (TS19, RNA in situ) PMID:11404089
- Tmem132a: (TS17, knock-in reporter) PMID:35950911
- Tmtc3: (TS17, knock-in reporter) PMID:21956870
- Tnnc1 (troponin C, cardiac/slow skeletal): (TS18, RT-PCR) PMID:10669094
- Tpd52l1: (TS19, RNA in situ) PMID:26238476
- Trim71: (TS17, RNA in situ) PMID:16247770; (TS17, immunohistochemistry) PMID:20824311
- Trmt112: (TS19, RNA in situ) PMID:22685353; (TS17, RNA in situ) PMID:22685353
- Trp63: (TS17, RT-PCR) PMID:18648642; (TS17, RT-PCR) PMID:26690418; 3 more
- Trps1: (TS17, RNA in situ) PMID:14516672; (TS19, RNA in situ) PMID:14516672
- Tshz2: (TS17, RNA in situ) PMID:10704881
- Twist1: (TS19, RT-PCR) PMID:30372441; (TS16, RNA in situ) PMID:7547472; 2 more
- Ube2t: (TS19, RNA in situ) PMID:26238476
- Ubr1: (TS19, RNA in situ) PMID:9653112; (TS19, RNA in situ) PMID:10805755; 2 more
- Ufd1: (TS17, RNA in situ) PMID:10024240
- Umps: (TS17, RNA in situ) PMID:22692683
- Unc5b: (TS19, RNA in situ) PMID:12351186
- Usp29: (TS17, RNA in situ) PMID:10958632
- Ust: (TS19, RNA in situ) PMID:26238476
- Vangl2 (VANGL planar cell polarity 2): (TS19, RT-PCR) PMID:26685160
- Vasn: (TS19, knock-in reporter) PMID:22426063; (TS17, knock-in reporter) PMID:22426063; 2 more
- Vcl: (TS19, western) PMID:36265686
- Vegfa: (TS17, RNA in situ) PMID:10704390
- Vgll2: (TS19, RNA in situ) PMID:14516696
- Vps25: (TS19, RNA in situ) PMID:37573008; (TS17, RNA in situ) PMID:37573008
- Vps26b: (TS19, RNA in situ) PMID:16190980; (TS17, RNA in situ) PMID:16190980
- Vps36: (TS17, RNA in situ) PMID:37573008; (TS19, RNA in situ) PMID:37573008
- Vps37a: (TS17, RNA in situ) PMID:37573008; (TS19, RNA in situ) PMID:37573008
- Vps4a: (TS19, RNA in situ) PMID:37573008; (TS17, RNA in situ) PMID:37573008
- Wdr62: (TS19, RNA in situ) PMID:20729831
- Wnt10b (WNT family member 10B): (TS19, RT-PCR) PMID:26685160
- Wnt11: (TS19, RT-PCR) PMID:26685160; (TS17, RNA in situ) PMID:8951078; 1 more
- Wnt3: (TS17, RNA in situ) PMID:2001840; (TS19, RT-PCR) PMID:26685160
- Wnt5a: (TS19, RT-PCR) PMID:26685160; (TS17, northern) PMID:2279700
- Wnt5b: (TS19, RT-PCR) PMID:26685160; (TS17, northern) PMID:2279700
- Ybx1: (TS19, RNA in situ) PMID:16954378
- Ybx3: (TS19, RNA in situ) PMID:16954378
- Zbtb35: (TS17, RNA in situ) PMID:12163020
- Zbtb7a (zinc finger and BTB domain containing 7a): (TS16, RNA in situ) PMID:9927193
- Zfp24: (TS17, RNA in situ) PMID:18096443
- Zfp385b: (TS17, RNA in situ) PMID:26755636
- Zfp462: (TS19, RNA in situ) PMID:17207666
- Zfp503: (TS17, RNA in situ) PMID:18351672
- Zfp62: (TS18, RNA in situ) PMID:8808410
- Zmiz1: (TS17, RNA in situ) PMID:18053775

Further genes annotated to more specific terms (125):
- 9530018H14Rik (RIKEN cDNA 9530018H14 gene)
- Acan (aggrecan)
- Adamts3 (ADAM metallopeptidase with thrombospondin type 1 motif 3)
- Arhgap31 (Rho GTPase activating protein 31)
- Arl13b (ADP-ribosylation factor-like 13B)
- Bmp8a (bone morphogenetic protein 8a)
- Boc (BOC cell adhesion associated, oncogene regulated)
- Casp8 (caspase 8)
- Cd44 (CD44 antigen)
- Cdh1 (cadherin 1)
- Cdh2 (cadherin 2)
- Cdh3 (cadherin 3)
- Chst11 (carbohydrate sulfotransferase 11)
- Cited1 (Cbp/p300-interacting transactivator with Glu/Asp-rich carboxy-terminal domain 1)
- Cpa2 (carboxypeptidase A2, pancreatic)
- Dact1 (dishevelled-binding antagonist of beta-catenin 1)
- Dbx2 (developing brain homeobox 2)
- Dgkq (diacylglycerol kinase, theta)
- Dkk1 (dickkopf WNT signaling pathway inhibitor 1)
- Dlk2 (delta like non-canonical Notch ligand 2)
- Dlx6 (distal-less homeobox 6)
- Dock6 (dedicator of cytokinesis 6)
- Dusp9 (dual specificity phosphatase 9)
- Efna3 (ephrin A3)
- Elk3 (ETS transcription factor ELK3)
- En1 (engrailed 1)
- Epha2 (Eph receptor A2)
- Epha4 (Eph receptor A4)
- Esyt3 (extended synaptotagmin-like protein 3)
- Etl4 (enhancer trap locus 4)
- Etv5 (ets variant 5)
- Evx1 (even-skipped homeobox 1)
- Fgf17 (fibroblast growth factor 17)
- Fgf20 (fibroblast growth factor 20)
- Fgf9 (fibroblast growth factor 9)
- Fgfr2 (fibroblast growth factor receptor 2)
- Fgfr4 (fibroblast growth factor receptor 4)
- Fn1 (fibronectin 1)
- Fndc3a (fibronectin type III domain containing 3A)
- Foxa3 (forkhead box A3)
- Foxn2 (forkhead box N2)
- Fras1 (Fraser extracellular matrix complex subunit 1)
- Gadd45a (growth arrest and DNA-damage-inducible 45 alpha)
- Gas2 (growth arrest specific 2)
- Gdf5 (growth differentiation factor 5)
- Glis3 (GLIS family zinc finger 3)
- Hand1 (heart and neural crest derivatives expressed 1)
- Hand2os1 (Hand2, opposite strand 1)
- Hes1 (hes family bHLH transcription factor 1)
- Hibadh (3-hydroxyisobutyrate dehydrogenase)
- Hmgn1 (high mobility group nucleosomal binding domain 1)
- Hoxc12 (homeobox C12)
- Hras (Hras proto-oncogene, GTPase)
- Hs6st1 (heparan sulfate 6-O-sulfotransferase 1)
- Igf1r (insulin-like growth factor I receptor)
- Itga4 (integrin alpha 4)
- Itga5 (integrin alpha 5 (fibronectin receptor alpha))
- Kcnh2 (potassium voltage-gated channel, subfamily H (eag-related), member 2)
- Kirrel3 (kirre like nephrin family adhesion molecule 3)
- Klf2 (Kruppel-like transcription factor 2 (lung))
- Klf4 (Kruppel-like transcription factor 4 (gut))
- Kmt2c (lysine (K)-specific methyltransferase 2C)
- Kras (Kras proto-oncogene, GTPase)
- Kremen1 (kringle containing transmembrane protein 1)
- Krt14 (keratin 14)
- Lama1 (laminin, alpha 1)
- Lamb1 (laminin B1)
- Lamc1 (laminin, gamma 1)
- Lrp4 (low density lipoprotein receptor-related protein 4)
- Lrrtm1 (leucine rich repeat transmembrane neuronal 1)
- Lrrtm4 (leucine rich repeat transmembrane neuronal 4)
- Mapk1 (mitogen-activated protein kinase 1)
- Mapk3 (mitogen-activated protein kinase 3)
- Mef2a (myocyte enhancer factor 2A)
- Mia3 (MIA SH3 domain ER export factor 3)
- Mid1ip1 (Mid1 interacting protein 1 (gastrulation specific G12-like (zebrafish)))
- Mir140 (microRNA 140)
- Mylpf (myosin light chain, phosphorylatable, fast skeletal muscle)
- Nav2 (neuron navigator 2)
- Nid1 (nidogen 1)
- Notch1 (notch 1)
- Nras (Nras proto-oncogene, GTPase)
- Papss2 (3'-phosphoadenosine 5'-phosphosulfate synthase 2)
- Pbx3 (pre B cell leukemia homeobox 3)
- Pcdh19 (protocadherin 19)
- Pcdh8 (protocadherin 8)
- Pclaf (PCNA clamp associated factor)
- Pcsk5 (proprotein convertase subtilisin/kexin type 5)
- Pcsk6 (proprotein convertase subtilisin/kexin type 6)
- Peg3 (paternally expressed 3)
- Perp (PERP, TP53 apoptosis effector)
- Pitrm1 (pitrilysin metallepetidase 1)
- Pitx2 (paired-like homeodomain transcription factor 2)
- Plxdc2 (plexin domain containing 2)
- Por (cytochrome p450 oxidoreductase)
- Ran (RAN, member RAS oncogene family)
- Robo1 (roundabout guidance receptor 1)
- Robo2 (roundabout guidance receptor 2)
- Satb2 (special AT-rich sequence binding protein 2)
- Scx (scleraxis scleraxis bHLH transcription factor)
- Sf3b4 (splicing factor 3b, subunit 4)
- Sik1 (salt inducible kinase 1)
- Sim1 (single-minded family bHLH transcription factor 1)
- Sim2 (single-minded family bHLH transcription factor 2)
- Slit3 (slit guidance ligand 3)
- Slitrk6 (SLIT and NTRK-like family, member 6)
- Snap91 (synaptosomal-associated protein 91)
- Snd1 (staphylococcal nuclease and tudor domain containing 1)
- Sp6 (trans-acting transcription factor 6)
- Spred2 (sprouty-related EVH1 domain containing 2)
- Tax1bp1 (Tax1 (human T cell leukemia virus type I) binding protein 1)
- Tcerg1 (transcription elongation regulator 1 (CA150))
- Tfap2c (transcription factor AP-2, gamma)
- Tmem26 (transmembrane protein 26)
- Trpv4 (transient receptor potential cation channel, subfamily V, member 4)
- Tspan5 (tetraspanin 5)
- Wif1 (Wnt inhibitory factor 1)
- Wnt10a (WNT family member 10A)
- Wnt7a (WNT family member 7A)
- Yaf2 (YY1 associated factor 2)
- Zeb1 (zinc finger E-box binding homeobox 1)
- Zfp704 (zinc finger protein 704)
- Zic3 (zinc finger protein of the cerebellum 3)
- Zic5 (zinc finger protein of the cerebellum 5)
- Zscan10 (zinc finger and SCAN domain containing 10)

Structure: hindlimb bud
Identifier: EMAPA:16779
Parent terms: is a limb bud
Child terms with annotated genes: hindlimb bud ectoderm (98); hindlimb bud mesenchyme (191); footplate (87); future leg (18)
